microRNA set: VPS13C
Species: Homo sapiens
Database: miEAA, miRTarBase mature

microRNAs (13):
hsa-miR-106b-5p, hsa-miR-128-3p, hsa-miR-17-5p, hsa-miR-186-5p, hsa-miR-192-5p, hsa-miR-20a-5p, hsa-miR-20b-5p, hsa-miR-215-5p, hsa-miR-26b-5p, hsa-miR-326, hsa-miR-378a-3p, hsa-miR-519d-3p, hsa-miR-93-5p
